Disease: dental radicular dysplasia
Species: Xenopus tropicalis
Database: Alliance of Genome Resources disease annotations
Description: A mouth disease characterized by taurodontism, unseparated roots, long roots, tooth agenesis, torus palatinus, and torus mandibularis that has material basis in heterozygous mutation in the KCTD1 gene on chromosome 18q11.
Identifier: DOID:0070724
Synonyms: DNRD
Parent terms: is a autosomal dominant disease; is a mouth disease
Evidence codes: IEA electronic annotation

Associated genes (1):
- kctd1 (potassium channel tetramerization domain containing 1): implicated via orthology, IEA based on KCTD1 (Hsa)
